# regulation of alpha-amino-3-hydroxy-5-methyl-4-isoxazole propionate selective glutamate receptor activity

Organism: Homo sapiens
Source: Harmonizome dataset GO Biological Process Annotations
Set type: biological process
Association: gene-biological process associations from curated gene annotations
Measurement: association by literature curation

Any process that modulates the frequency, rate or extent of alpha-amino-3-hydroxy-5-methyl-4-isoxazole propionate selective glutamate receptor activity. (Gene Ontology, GO_2000311)

Genes (18):
- CNIH2 (cornichon family AMPA receptor auxiliary protein 2)
- NLGN3 (neuroligin 3)
- CACNG2 (calcium voltage-gated channel auxiliary subunit gamma 2)
- NLGN1 (neuroligin 1)
- CACNG4 (calcium voltage-gated channel auxiliary subunit gamma 4)
- GSG1L (GSG1 like)
- RELN (reelin)
- SHANK3 (SH3 and multiple ankyrin repeat domains 3)
- CACNG7 (calcium voltage-gated channel auxiliary subunit gamma 7)
- SHANK1 (SH3 and multiple ankyrin repeat domains 1)
- NLGN2 (neuroligin 2)
- MEF2C (myocyte enhancer factor 2C)
- MAPK8IP2 (mitogen-activated protein kinase 8 interacting protein 2)
- CACNG8 (calcium voltage-gated channel auxiliary subunit gamma 8)
- CNIH3 (cornichon family AMPA receptor auxiliary protein 3)
- MINK1 (misshapen like kinase 1)
- CACNG3 (calcium voltage-gated channel auxiliary subunit gamma 3)
- CACNG5 (calcium voltage-gated channel auxiliary subunit gamma 5)

Link: http://amigo.geneontology.org/amigo/term/GO:2000311
